regulation of reactive oxygen species biosynthetic process
Mus musculus, miEAA, miRPathDB GO Biological process mature

microRNAs (2):
mmu-miR-133b-3p, mmu-miR-2861
